PAK1
Homo sapiens, miEAA, NPInter mature

microRNAs (48):
- hsa-miR-4465
- hsa-miR-1297
- hsa-miR-513b-5p
- hsa-miR-145-3p
- hsa-miR-375-3p
- hsa-miR-4429
- hsa-miR-20a-3p
- hsa-miR-490-3p
- hsa-miR-877-3p
- hsa-miR-574-3p
- hsa-miR-26b-3p
- hsa-miR-485-3p
- hsa-miR-22-3p
- hsa-miR-320c
- hsa-miR-2117
- hsa-miR-4273
- hsa-miR-320a-3p
- hsa-miR-1281
- hsa-miR-96-3p
- hsa-miR-106b-3p
- hsa-miR-2116-3p
- hsa-miR-508-3p
- hsa-miR-221-3p
- hsa-miR-222-3p
- hsa-miR-17-3p
- hsa-miR-219a-1-3p
- hsa-miR-20b-3p
- hsa-miR-26a-2-3p
- hsa-miR-320d
- hsa-miR-744-3p
- hsa-miR-526b-3p
- hsa-miR-125b-2-3p
- hsa-miR-320b
- hsa-miR-367-3p
- hsa-miR-3135a
- hsa-miR-548k
- hsa-miR-106a-3p
- hsa-miR-1245a
- hsa-miR-103b
- hsa-miR-4328
- hsa-miR-3128
- hsa-miR-302d-3p
- hsa-miR-767-3p
- hsa-miR-29b-2-5p
- hsa-miR-921
- hsa-miR-486-3p
- hsa-miR-2114-3p
- hsa-miR-493-3p
